Organism: Mus musculus
Source: Gene Ontology annotations
Aspect: biological process
Evidence codes: IEA electronic annotation; ISO sequence orthology; ISS sequence or structural similarity

Genes annotated directly (1):
- Dtwd2 (DTW domain containing 2): involved in, ISS; IEA; ISO

GO term: glycoRNA biosynthetic process
The posttranscriptional addition of a carbohydrate or carbohydrate derivative unit to residues in an RNA molecule. GlycoRNA consists of RNAs modified with secretory N-glycans that are presented on the cell surface.
Identifier: GO:0141217
Synonyms: glycoRNA biosynthesis; RNA glycosylation
Parent terms: is a RNA processing
